# MBD2 (methyl-CpG binding domain protein 2)

Organism: Homo sapiens
Source: ChEA3 tissue library, lung
Content: genes co-expressed with the factor in samples of this tissue

Co-expressed genes (300):
SLC15A3, TYROBP, RNF130, SPI1, TRIP10, TDRD7, ITPK1, CES1P1, THEMIS2, ZMYND15, RAP1A, MAP3K3, RARRES2, OSBPL11, EMILIN2, SECTM1, CD81, MAN2B1, NCF2, RAPGEF1, RRAGD, STIMATE-MUSTN1, BHLHE41, IFNGR2, SH2D4B,
CXCL16, C1QA, LPL, S100A9, RP3-369A17.6, AMPD1, OTUD1, APOL3, DENND5A, CTSS, ABCG1, ZNRF2, NFKB1, CSGALNACT2, SLC49A3, SLC25A28, HCK, INMT-MINDY4, CREG1, PLBD1, STAT5A, TGFB1, SYK, SH3TC1, CASC3,
FPR3, IRF8, TLR8, RNF19B, MSL3, CTBS, OSCAR, ARRDC4, CD300LF, RAB20, GM2A, PRG3, CCDC42, TNNI2, PHF1, CD68, MARCO, TREM1, ALOX5, ARPC4-TTLL3, PARP12, CD86, BAK1P1, OLR1, CTD-2026G22.1,
HECA, PPTC7, FOXO1, HEXB, HLA-DRA, SETD3, SNX10, TFEC, UCP1, PTPRO, OPTN, FGR, RARA, SIRPA, C1QB, VASP, CREBL2, SAT1, MAFB, MS4A14, FMNL1, C3AR1, LGI4, AKAP8L, MS4A4A,
CTSZ, TYMP, CTD-2027I19.2, DRAM2, CYBB, HK3, HLA-DPA1, MS4A7, FOLR2, DPEP2, ARL8A, GGA2, C1orf162, LY86, IQSEC1, TLR1, STAT5B, ATP6V1B2, DDX24, BRD1, SMAP2, MGAT1, SLCO2B1, KCNQ1, PSAP,
SIGLEC1, CD4, LIMK2, SGPP1, NFIL3, SLFN11, B3GNT2, ADAP2, RP11-437B10.1, HLA-DRB1, ZCCHC2, GNAI2, THBD, TLR4, FCGR3A, CD163, LILRB3, RPS6KA1, PIK3AP1, TXNDC11, MAP2K1, MANBA, LYN, FABP4, CFAP141,
SLC71A2, STX4, SERPING1, SLC31A2, PLEKHM2, LAPTM5, FLVCR2, HLA-DRB5, LONRF1, C1orf54, FBP1, C1QC, SCPEP1, NLRC4, CSF2RB, SLC11A1, RBM17, ALKAL2, B3GNT5, SH2B3, CYP27A1, AOC3, LTA4H, IGLV8-61, CSF1R,
ARRB2, RNASET2, APOBR, MARCHF1, LYZ, ARRDC2, TMEM176B, ADCK2, QKI, MYOZ1, CTDP1, MRC1, CHRDL1, PELI1, CBX7, RNASE6, NOD2, ADAMTSL4, SIK3, NFAM1, GRB2, BCL6, PEBP1P2, TBC1D9, STAC,
BST2, CLEC7A, TNFSF12, CYTH1, GLUL, FCHSD2, ALDH2, HLA-DMB, KLF11, SPART, AKAP17A, RHOA, SLC43A3, TRAJ11, FRAT2, PDE4A, FKBP15, TMEM59, RELT, CBFB, GPNMB, RNF13, BHLHE40, CNDP2, SMAD7,
MPEG1, CCDC9, ADPRH, ALKBH5, RNF146, CYP3A7-CYP3A51P, EGFL6, GNA13, ACSL1, MSR1, RP11-343C2.11, APIP, LILRB4, SLC27A3, SIRPB2, EFHD2, FCN3, CCNG2, NCF4, P4HA1, TMCC3, SLC7A7, AC013404.1, MAN1A1, PILRA,
GRN, RIPOR1, RNF149, CD83, FHL1, BCL3, PCOLCE2, PLEKHA4, LPCAT2, ADA2, MCOLN1, ACP5, FCGRT, PDCD6IP, ELL2, IFFO1, TFEB, IL4R, ELL, KCNIP1, GRK2, APOE, LRRC8C, RMDN3, TCIRG1,
SIRPB1, SLC31A1, BATF2, FCGR1A, LILRB2, ITGAM, HLA-DPB1, TREM2, CCR1, CRLS1, YWHAH, NDST2, PPT1, GLDN, ANPEP, CCL18, MAPKAPK2, TNFSF12-TNFSF13, LILRA6, HLA-DQB1, FAM89A, CAT, TLR2, VSIG4, IPMK
